# amidophosphoribosyltransferase activity

Organism: Candida albicans SC5314
Source: Gene Ontology annotations
Aspect: molecular function
Evidence codes: IBA biological aspect of ancestor; ISS sequence or structural similarity

Catalysis of the reaction: 5-phospho-beta-D-ribosylamine + L-glutamate + diphosphate = 5-phospho-alpha-D-ribose 1-diphosphate + L-glutamine + H2O.

Genes annotated directly (2):
- ADE4 (amidophosphoribosyltransferase): enables, IBA
- DUG3 (glutamine amidotransferase subunit): enables, ISS PMID:10870107

Identifier: GO:0004044
Parent terms: is a pentosyltransferase activity
